Organism: Caenorhabditis elegans
Source: WormBase phenotype annotations

Genes whose perturbation gives this phenotype (17):
- rpn-9 (26S proteasome non-ATPase regulatory subunit 13): (RNAi) WBPaper00005599
- mix-1 (Mitotic chromosome and X-chromosome-associated protein mix-1): (RNAi) WBPaper00005599
- pcn-1 (Proliferating cell nuclear antigen): (RNAi) WBPaper00005599
- sart-3 (Spliceosome associated factor 3, U4/U6 recycling protein): (RNAi) WBPaper00005599
- spd-5 (Spindle-defective protein 5): (RNAi) WBPaper00005599
- ddx-23 (putative ATP-dependent RNA helicase DDX23): (RNAi) WBPaper00005599
- npl-4.2 (Nuclear protein localization protein 4 homolog 2): (RNAi) WBPaper00005599
- C36B1.14 (Cysteine-rich PDZ-binding protein): (RNAi) WBPaper00005599
- npl-4.1 (Nuclear protein localization protein 4 homolog 1): (RNAi) WBPaper00005599
- pri-2 (DNA primase large subunit): (RNAi) WBPaper00005599
- T04A8.7 (1,4-alpha-glucan branching enzyme): (RNAi) WBPaper00005599
- rpb-3 (DNA-directed RNA polymerase RpoA/D/Rpb3-type domain-containing protein): (RNAi) WBPaper00005599
- prp-38 (Pre-mRNA-splicing factor 38): (RNAi) WBPaper00005599
- gfat-2 (glutamine--fructose-6-phosphate transaminase (isomerizing)): (RNAi) WBPaper00005599
- ruvb-2 (RuvB-like 2): (RNAi) WBPaper00005599
- eftu-2 (Tr-type G domain-containing protein): (RNAi) WBPaper00005599
- cyp-31A2 (CYtochrome P450 family): (RNAi) WBPaper00005599

Phenotype: polar body reabsorbed one two early emb
A polar body is reabsorbed in either the one cell- or the two-cell embryo.
Identifier: WBPhenotype:0001150
Parent terms: is a polar body reabsorbed early emb
